Set: neural crest hindbrain
Species: Danio rerio
Database: FishEnrichr library Phenotype GeneRIF Predicted zscore
Set type: genes predicted for the term from their co-expression with genes already linked to it

Genes (73):
- foxc1b (forkhead box C1b)
- zeb1b (zinc finger E-box binding homeobox 1b)
- yap1 (Yes1 associated transcriptional regulator)
- fzd7a (frizzled class receptor 7a)
- gli2a (GLI family zinc finger 2a)
- col4a6 (collagen, type IV, alpha 6)
- col18a1a (collagen type XVIII alpha 1 chain a)
- fgfr2 (fibroblast growth factor receptor 2)
- cyp26c1 (cytochrome P450 family 26 subfamily C member 1)
- nr2e1 (nuclear receptor subfamily 2, group E, member 1)
- foxc1a (forkhead box C1a)
- sox5 (SRY-box transcription factor 5)
- hes1 (hes family bHLH transcription factor 1)
- sox9a (SRY-box transcription factor 9a)
- hoxd4a (homeobox D4a)
- hmx1 (H6 family homeobox 1)
- wnt5b (wingless-type MMTV integration site family, member 5b)
- barx1 (BARX homeobox 1)
- dlx5a (distal-less homeobox 5a)
- nr2f1b (nuclear receptor subfamily 2, group F, member 1b)
- pdgfra (platelet-derived growth factor receptor, alpha polypeptide)
- fezf2 (FEZ family zinc finger 2)
- fbn3 (fibrillin 3)
- pax3b (paired box 3b)
- epha4a (eph receptor A4a)
- gbx2 (gastrulation brain homeobox 2)
- dld (deltaD)
- cdon (cell adhesion associated, oncogene regulated)
- znf503 (zinc finger protein 503)
- zbtb16a (zinc finger and BTB domain containing 16a)
- hey1 (hes related family bHLH transcription factor with YRPW motif 1)
- efnb2b (ephrin B2b)
- lhx4 (LIM homeobox 4)
- otx2b (orthodenticle homeobox 2b)
- cdh2 (cadherin 2, type 1, N-cadherin (neuronal))
- hapln1a (hyaluronan and proteoglycan link protein 1a)
- wnt1 (wingless-type MMTV integration site family, member 1)
- smo (smoothened, frizzled class receptor)
- frem1b (Fras1 related extracellular matrix 1b)
- mdka (midkine a)
- cxcl12b (C-X-C motif chemokine ligand 12b)
- lama1 (laminin subunit alpha 1)
- ewsr1a (EWS RNA binding protein 1a)
- igf2bp1 (insulin like growth factor 2 mRNA binding protein 1)
- grem2b (gremlin 2, DAN family BMP antagonist b)
- top2b (DNA topoisomerase II beta)
- hoxb4a (homeobox B4a)
- pcdh18b (protocadherin 18b)
- meis3 (myeloid ecotropic viral integration site 3)
- efemp2a (EGF-like fibulin extracellular matrix protein 2a)
- dlx3b (distal-less homeobox 3b)
- meis1b (Meis homeobox 1 b)
- gli2b (GLI family zinc finger 2b)
- plod1a (procollagen-lysine, 2-oxoglutarate 5-dioxygenase 1a)
- jam3b (junctional adhesion molecule 3b)
- tfap2a (transcription factor AP-2 alpha)
- gli1 (GLI family zinc finger 1)
- flot2a (flotillin 2a)
- ptch2 (patched 2)
- six3b (SIX homeobox 3b)
- tbx2b (T-box transcription factor 2b)
- neurog1 (neurogenin 1)
- lamb1a (laminin subunit beta 1a)
- nr2f2 (nuclear receptor subfamily 2, group F, member 2)
- myh10 (myosin, heavy chain 10, non-muscle)
- dlx2a (distal-less homeobox 2a)
- greb1 (growth regulating estrogen receptor binding 1)
- isl2a (ISL LIM homeobox 2a)
- lpar1 (lysophosphatidic acid receptor 1)
- wnt2bb (wingless-type MMTV integration site family, member 2Bb)
- notch3 (notch receptor 3)
- fgf3 (fibroblast growth factor 3)
- boc (BOC cell adhesion associated, oncogene regulated)
